GO term: ribonuclease H2 complex
Species: Candida dubliniensis CD36
Database: Gene Ontology annotations
Description: A protein complex that possesses ribonuclease H activity, in which the catalytic subunit is a member of the RNase H2 (or HII) class. For example, in Saccharomyces the complex contains Rnh201p, Rnh202p and Rnh203p.
Identifier: GO:0032299
Synonyms: RNase H2 complex
Parent terms: is a intracellular protein-containing complex; is a catalytic complex
Aspect: cellular component
Evidence codes: IEA electronic annotation

Genes annotated directly (1):
- CD36_43290 (uncharacterized protein): part of, IEA
